Organism: Homo sapiens
Source: CellMarker 2.0
Tissue: Bone marrow
Condition: Myeloma

Marker genes (1):
- STRO-1: experiment (PMID 23935020)

Cell type: Mesenchymal stromal cell, Bone marrow, Myeloma
Cell Ontology: CL:0000134
Papers: Myeloma plasma cells alter the bone marrow microenvironment by stimulating the proliferation of mesenchymal stromal cells. Haematologica 2013 (PMID 23935020)
